# AGGUGGU

Organism: Arabidopsis thaliana
Source: miEAA, miRBase Seed family mature

microRNAs (1):
ath-miR5660
